Set: abnormality of molar
Species: Homo sapiens
Database: Harmonizome dataset HPO Gene-Disease Associations
Description: An abnormality of molar tooth. (Human Phenotype Ontology, HP_0011077)
Link: http://compbio.charite.de/hpoweb/showterm?id=HP:0011077
Set type: phenotype
Association: gene-phenotype associations by mapping disease genes to disease phenotypes
Measurement: association by data aggregation

Genes (20):
- FGFR2 (fibroblast growth factor receptor 2)
- ADAMTS2 (ADAM metallopeptidase with thrombospondin type 1 motif 2)
- DLX3 (distal-less homeobox 3)
- SMOC2 (SPARC related modular calcium binding 2)
- FGFR3 (fibroblast growth factor receptor 3)
- IFT122 (intraflagellar transport 122)
- IFT43 (intraflagellar transport 43)
- WDR35 (WD repeat domain 35)
- TP63 (tumor protein p63)
- GALNT3 (polypeptide N-acetylgalactosaminyltransferase 3)
- OCRL (OCRL inositol polyphosphate-5-phosphatase)
- RAI1 (retinoic acid induced 1)
- EDA (ectodysplasin A)
- GJA1 (gap junction protein alpha 1)
- FGF23 (fibroblast growth factor 23)
- KL (klotho)
- FGF3 (fibroblast growth factor 3)
- FLII (FLII actin remodeling protein)
- WDR19 (WD repeat domain 19)
- FGF10 (fibroblast growth factor 10)
